Gene set: Cecum SNU-C2B PDB:200160 SNU-C2B CRC65
Species: Homo sapiens
Database: Enrichr library ProteomicsDB 2020
Set type: proteins with high abundance in a cell line or tissue by mass spectrometry
Resource: https://www.proteomicsdb.org/

Genes (472):
ABCD1, ACBD3, ACBD5, ACO1, ACO2, ACSS2, ADAT1, ADPGK, ADSS1, AFF4, AGAP1, AGR2, AHDC1, AHR, AKAP1, AKR1A1, ALDH1L1, ALDH7A1, ALDOA, ALG9, ALKBH3, ALKBH7, ALS2, ANKRD10, ANKRD40,
ANXA11, AP1AR, AP1M2, AP1S3, AP3S1, APBB2, ARF4, ARFGEF3, ARFIP2, ARHGAP21, ARHGAP32, ARHGAP5, ARHGEF11, ARHGEF35, ARHGEF5, ARID4A, ARK2N, ATF7, ATG13, ATN1, ATP5ME, ATP5PO, ATP7A, B3GLCT, B4GALT4,
B4GALT7, BAG1, BARD1, BKGD, BMI1, BOLA1, BRI3BP, BSDC1, BSPRY, C1GALT1C1, C5orf15, C6orf132, CALB1, CASZ1, CBFA2T2, CBR1, CBX4, CCDC28A, CCDC33, CCPG1, CD320, CD99L2, CDC42EP4, CDK16, CDR2,
CDR2L, CEP170, CEP76, CGREF1, CHCHD10, CHDH, CLINT1, CLPP, CLTA, CMTM4, CNNM4, CNPY2, COBLL1, COX4I1, COX5B, CROCC, CRTC3, CTPS2, CUEDC1, CUL5, CYB5B, CYP1B1, DGAT1, DHRS3, DHX32,
DHX34, DIP2A, DIP2B, DLG3, DMXL2, DNAJC16, DNAJC25, DOCK7, DPY19L1, DSTN, DYNC1I1, DYNC1LI2, EBAG9, ECI1, EI24, EIF4EBP2, ELF2, ENO3, EPC1, EPHA2, EPHB3, EPHB4, EPS8L1, ERCC6, ERLEC1,
ESD, ESYT2, EVI5, EXD2, EXOC3, EXOC6, EZR, FAAH, FAAP100, FAM114A1, FAM168A, FCER1G, FCHO2, FER, FERMT1, FHIP1A, FHIP2B, FKBP7, FNTB, FOXA1, FOXO3, FOXP1, FRMD8, FUCA2, FXN,
FXYD3, GALE, GALNT12, GALNT3, GALNT5, GALNT7, GAPVD1, GATC, GCA, GCAT, GCHFR, GCLC, GDPD1, GET1, GLUD1, GMDS, GNE, GNPDA2, GNPTAB, GOT1, GPI, GPR180, GPRC5C, GRAMD4, GRHPR,
GSN, GSR, GSTK1, GSTO1, GTF2B, GTF2IRD1, GULP1, HAGH, HDDC2, HEBP1, HEXB, HEXIM2, HID1, HINT3, HLCS, HNRNPLL, HRAS, HSD17B12, ING3, IPO13, IRF2BP2, IRS1, ITGA6, ITGB4, ITGB6,
ITM2C, ITSN1, KAT2A, KCTD9, KDM5C, KDM6A, KGD4, KIAA1191, KIAA2013, KIF13B, KIF1B, KLC2, KLF5, KLHL22, LARP6, LATS1, LDAF1, LDLR, LEO1, LETM1, LGALS3, LGALS3BP, LIN37, LIN54, LMAN1,
LMBRD2, LMO7, LMTK2, LONP2, LPIN1, LSR, LYST, LZTS2, MAFF, MAL2, MANSC1, MAP3K6, MAP7D2, MAPK13, MAPT, MDH1, ME1, MED10, MED11, MED13, MED16, MED19, MED7, METTL15, MFSD6,
MICALL2, MLXIP, MPC2, MPLKIP, MRPS33, MT-ND1, MTMR3, MTRF1L, MTUS1, MUC1, MYOF, MZT1, MZT2B, NAB1, NABP2, NANS, NAPB, NDEL1, NDUFA8, NEBL, NECAP1, NEO1, NEU1, NFU1, NHERF1,
NHSL3, NIPA1, NMNAT1, NPEPL1, NQO2, NRBF2, NSF, NSUN6, NUDCD1, NUDT12, NUDT19, NUTF2, OCRL, OGDH, OLA1, ORMDL3, OTUD7B, P4HA1, PALS1, PATJ, PCGF3, PCSK9, PDCL3, PDE4D, PDSS2,
PDXDC1, PDZD8, PEAK1, PEDS1, PEX6, PFKFB2, PFKFB3, PFN2, PGLS, PGM3, PHF10, PHF12, PHF21A, PI4K2B, PIBF1, PIR, PKIB, PKM, PKN2, PLCD3, PLXNA2, PMS2P11, PNPLA2, PNPLA8, POGK,
POLI, POLL, POLR3F, PPFIA1, PPM1L, PPP3CA, PPTC7, PRDX1, PRR15, PRR15L, PTS, QSOX1, RAB3IP, RAC1, RANBP9, RAVER2, RDH13, REEP3, REEP4, RGL2, RIGI, RNF220, RPAP2, RPL29, RPTOR,
RREB1, RSAD1, RUFY3, RUNDC1, S100A14, S100A16, S100A4, S100P, SAR1B, SCAF8, SDCBP, SDF4, SEC22A, SEC24B, SEPTIN10, SEPTIN11, SERINC1, SERPINB5, SETD5, SFXN4, SHB, SHPK, SIK2, SIX5, SLC12A2,
SLC12A7, SLC17A5, SLC27A2, SLC30A6, SLC35A1, SLC35B2, SLC39A8, SLC41A3, SLK, SNX14, SNX9, SPINT1, SPIRE1, SREBF2, SRXN1, SSR1, ST14, STARD13, STRN3, SULF2, SUPT3H, SUPT7L, SYTL2, TAB2, TACC2,
TADA1, TADA2B, TAF4, TAF6L, TAPT1, TBC1D8, TBX3, TM9SF1, TMED4, TMED9, TMEM106B, TMEM134, TMEM161A, TMEM164, TMEM168, TMEM181, TMEM259, TMEM51, TMEM65, TNFRSF10A, TNRC6C, TOM1L1, TOR1AIP2, TP53, TPD52L1,
TPPP, TPRN, TRAM1, TRERF1, TRPM4, TSPAN1, TSSC4, TTC21B, TUBB4B, TWF1, TXNL1, TYW1, UBE2J2, UBE3B, UBIAD1, UBOX5, UGDH, UNC13B, USO1, USP33, UVSSA, UXS1, VANGL1, VMP1, VPS28,
VPS37B, WAC, WASH6P, WASL, WDFY3, WDR13, WDSUB1, WDTC1, WIPF2, WRNIP1, WWTR1, YIPF6, YPEL5, ZBTB2, ZDHHC17, ZDHHC3, ZDHHC6, ZFYVE16, ZFYVE9, ZKSCAN1, ZNF770, ZNRF2
